Cell type: Cancer stem cell, Undefined, Lung Adenocarcinoma
Species: Mus musculus
Database: CellMarker 2.0
Papers: Isolation, cultivation and identification of human lung adenocarcinoma stem cells. Oncology letters 2014 (PMID 25435932) | NLK functions to maintain proliferation and stemness of NSCLC and is a target of metformin. Journal of hematology & oncology 2015 (PMID 26503334)
Tissue: Undefined
Condition: Lung Adenocarcinoma

Marker genes (4):
- c-Myc: experiment (PMID 26503334)
- Klf4 (Kruppel-like transcription factor 4 (gut)): experiment (PMID 26503334)
- Nanog (Nanog homeobox): experiment (PMID 26503334)
- Prom1 (prominin 1): reported as CD133; experiment (PMID 25435932, 26503334)
